Gene list: regulation of mitotic spindle organization (GO:0060236)
Species: Drosophila melanogaster
Database: FlyEnrichr library GO Biological Process GeneRIF
Set type: genes linked to the term through PubMed papers that mention both

Genes (12):
cnn kuk gammaTub37C crb 192347 MAN1 Grip84 polo Kebab asp Moe Klp10A
